# glucosamine-containing compound catabolic process

Organism: Homo sapiens
Source: Harmonizome dataset GO Biological Process Annotations 2023
Set type: biological process
Association: gene-biological process associations from curated gene annotations
Measurement: association by literature curation

The chemical reactions and pathways resulting in the breakdown of glucosamine-containing compounds (glucosamines). (Gene Ontology, GO_1901072)

Genes (9):
- CHI3L2 (chitinase 3 like 2)
- CHIA (chitinase acidic)
- AMDHD2 (amidohydrolase domain containing 2)
- GNPDA1 (glucosamine-6-phosphate deaminase 1)
- GNPDA2 (glucosamine-6-phosphate deaminase 2)
- CHI3L1 (chitinase 3 like 1)
- OVGP1 (oviductal glycoprotein 1)
- CTBS (chitobiase)
- CHIT1 (chitinase 1)

Link: http://amigo.geneontology.org/amigo/term/GO_1901072
